ZNF574 (zinc finger protein 574)
Homo sapiens, ChEA3, GTEx co-expression library

Content: the 300 genes whose expression follows the factor's most closely across GTEx samples

Co-expressed genes (300):
RAE1, ATRIP, USP42, MED26, ZNF646, WDR53, ZNHIT2, FBRS, SENP1, BRAP, MRGBP, KDM5B, PIAS4, SAP130, ZNF628, EID3, PPM1G, UBE2J2, SAC3D1, HSF2BP, TEX14, MEPCE, NUP98, ISG20L2, ZNF473,
NUP214, GEMIN4, SAYSD1, NUP188, TUBB4B, VCF1, IHO1, TBL2, WDR62, DMRTB1, EXD1, COIL, RUVBL2, KASH5, C2orf42, SYNGR4, RBMXL2, FKBP6, MEIOC, KRABD1, LRWD1, BAG6, YBX2, MSL3B, DMRTC2,
TCAM1P, ADAD2, PCAT6, KCTD19, LEF1-AS1, CATSPERG, C1orf56, TESMIN, TUBG1, ANKMY1, AURKC, RNF17, CCDC87, NUP155, PAOX, KDM4D, ZNF541, C22orf23, DDX20, SYCE2, RPL39L, COX6B2, DCAF1, CUL3, LINC01206,
TBP, FBXW5, DHX30, LINC00837, MOV10L1, ACRBP, CEP76, AGBL5, PHF7, DDX4, RPP38, GGA1, ZNF213, LINC02901, NUP210L, C16orf95, SPDYA, DNAH8, ZPBP2, BOLL, SRRM2-AS1, KRT18P55, KDM1A, DNAAF8, TUBA3C,
ZFAND4, SYCE3, C9orf43, STK31, LINC00661, DBIL5P, SHCBP1L, FAM186B, WDR87, PFN4, HORMAD2, HSF5, SURF2, C1orf167, TMEM225B, PKMYT1, BAG5, COX8C, HDGFL1, SPINK2, MYADML, SPATA22, VRK3, MAJIN, TRIM28,
STAG3, TSSK4, STK11, ACTL10, STKLD1, RNF32, DRC5, PKDREJ, HORMAD1, RAB11FIP5, PABPC3, RPL10L, PRRC2A, LINC02076, POM121L2, PRPS1L1, DSCR8, TERB1, LINC01015, FNDC11, ZMYND10, IZUMO4, PCSK4, ACR, TRIM13,
C16orf90, CCDC158, DOT1L, CMTM2, SFMBT1, SPATA8, RNF19B, TKTL2, CCDC42, NDUFV2-AS1, ALKBH7, ZPBP, INCA1, SEPTIN12, CCHCR1, SLC25A31, ADAM2, MAEL, ODF2, LINC00930, TULP2, ZNF829, CFAP184, RNF126P1, REXO5,
CCDC116, LINC01191, GTSF1, TMPRSS12, SLC6A16, CAPN11, NUTM1, ETV2, PSORS1C1, C5orf47, ATP8B3, PRR19, LINC01838, FAM225A, FBXO24, SLC9B1, CHCT1, DNM1P46, DPY19L2P2, CCDC172, ROPN1, ATP8B5P, FAM225B, CCDC136, KLHL10,
TEX30, CATSPERD, DDX39A, SPATA33, MARCHF10, MEX3C, PHKG2, IL13, SHARPIN, TCP10L3, MEIOB, SYCP3, PRR22, C1orf94, FAM229A, LINC00905, PSMA8, LINC01606, GLB1L, PRKACG, USP29, MEX3B, SLC25A3P1, RSPH6A, CNOT10,
NKAPL, SPACA1, PROCA1, MARCHF11, HSPA1L, TMEM239, ZNRF4, ACTL7B, CETN1, FOXN4, RBAKDN, RBM46, CCER1, GGN, CCDC157, TSACC, SOX30, ADAM30, TERB2, SPACA4, ROPN1L, MROH2B, SLCO6A1, UBN1, ASZ1,
GARIN5B, LINC00567, LDHC, KIF24, SPATA31D1, CCT6B, PAPOLB, SMC1B, SMG7-AS1, SPMAP2, CPA5, IRAG1-AS1, SPESP1, ST7L, KIF2C, FAM209A, TEX38, ZFP91, DRICH1, RNF113B, SLC22A14, EFCAB5, PIWIL1, KATNA1, BOD1L2,
COX7B2, NRAV, TRIP12, CALR3, ZCWPW1, PDHA2, IRGC, C16orf96, MEX3D, TPD52L3, MCHR2-AS1, POU5F2, PPP3R2, DYDC1, DDI1, GAPDHS, CATSPERZ, DPEP2NB, DRC10, STRN4, ACTRT2, TBATA, SPATA31F1, LDHAL6B, LYAR
